Organism: Rattus norvegicus
Source: miEAA, GO Annotations indirect mature

microRNAs (1):
- rno-miR-132-3p

microRNA set: glucocorticoid metabolic process (GO:0008211)
